Compound: HYDROCHLOROTHIAZIDE
Species: Homo sapiens
Database: DGIdb

Targets (45):
- ACE (angiotensin I converting enzyme): PharmGKB, TTD
- ADO (2-aminoethanethiol dioxygenase): PharmGKB
- AGT (angiotensinogen): PharmGKB
- AGTR1 (angiotensin II receptor type 1): PharmGKB
- ALDH1A2 (aldehyde dehydrogenase 1 family member A2): PharmGKB
- ANKFN1 (ankyrin repeat and fibronectin type III domain containing 1): PharmGKB
- BEST3 (bestrophin 3): PharmGKB
- CARINH (colitis associated IRF1 antisense regulator of intestinal homeostasis): PharmGKB
- CDCA3 (cell division cycle associated 3): PharmGKB
- CSK (C-terminal Src kinase): PharmGKB
- CSMD1 (CUB and Sushi multiple domains 1): PharmGKB
- DIAPH3 (diaphanous related formin 3): PharmGKB
- FBXL17 (F-box and leucine rich repeat protein 17): PharmGKB
- FTO (FTO alpha-ketoglutarate dependent dioxygenase): PharmGKB
- GNB3 (G protein subunit beta 3): PharmGKB
- GPR83 (G protein-coupled receptor 83): PharmGKB
- GRK5 (G protein-coupled receptor kinase 5): PharmGKB
- HMGCS2 (3-hydroxy-3-methylglutaryl-CoA synthase 2): PharmGKB
- HSD3B1 (hydroxy-delta-5-steroid dehydrogenase, 3 beta- and steroid delta-isomerase 1): PharmGKB
- ILKAP (ILK associated serine/threonine phosphatase): PharmGKB
- LRRC15 (leucine rich repeat containing 15): PharmGKB
- LUC7L2 (LUC7 like 2, pre-mRNA splicing factor): PharmGKB
- NELFCD (negative elongation factor complex member C/D): PharmGKB
- NELL1 (neural EGFL like 1): PharmGKB
- NOS3 (nitric oxide synthase 3): PharmGKB
- NUCB2 (nucleobindin 2): PharmGKB
- PDE3A (phosphodiesterase 3A): PharmGKB
- PLCE1 (phospholipase C epsilon 1): PharmGKB
- PRKAG2 (protein kinase AMP-activated non-catalytic subunit gamma 2): PharmGKB
- PRKCA (protein kinase C alpha): PharmGKB
- PTGS1 (prostaglandin-endoperoxide synthase 1): NCI
- RAD52 (RAD52 DNA repair protein): PharmGKB
- REN (renin): PharmGKB
- SCNN1G (sodium channel epithelial 1 subunit gamma): PharmGKB
- SERPINE1 (serpin family E member 1): NCI
- SLC12A3 (solute carrier family 12 member 3): inhibitor; ChEMBL, GuideToPharmacology, TEND, TdgClinicalTrial
- SLC25A31 (solute carrier family 25 member 31): PharmGKB
- SLIT1 (slit guidance ligand 1): PharmGKB
- TCF7L2 (transcription factor 7 like 2): PharmGKB
- TET2 (tet methylcytosine dioxygenase 2): PharmGKB
- TTC6 (tetratricopeptide repeat domain 6): PharmGKB
- UGGT2 (UDP-glucose glycoprotein glucosyltransferase 2): PharmGKB
- USP5 (ubiquitin specific peptidase 5): PharmGKB
- VASP (vasodilator stimulated phosphoprotein): PharmGKB
- YEATS4 (YEATS domain containing 4): PharmGKB
